Organism: Homo sapiens
Source: Harmonizome dataset Pathway Commons Protein-Protein Interactions
Set type: interacting protein
Association: protein-protein associations from low-throughput or high-throughput protein-protein interaction data
Measurement: association by data aggregation

Genes (86):
ABI1, ABL1, ACTA1, ACTB, ACTN1, ADD1, AFG3L2, ANK1, AP2A1, AP2A2, AP2B1, AP2M1, ARAP1, ATP5F1A, ATP5F1B, BTK, CAD, CBL, CRK, CSK, DBN1, DDX3X, DNAJA2, DNM2, DSC1,
EEF1A2, ELP1, ENAH, EPB41, EPB41L2, EPB41L3, ERCC4, EVL, EZR, FANCA, FANCC, FASLG, FLNA, GAPDH, GRB2, HADHA, HRAS, HRNR, INPPL1, KRAS, KRT5, MCCC2, MYBL2, MYLK2, MYO1C,
MYO1D, NCOA3, NDUFS1, NRAS, PIK3CA, PIK3CB, PIK3R1, PIK3R2, PLEC, POTEKP, PPP1R9B, PRKCD, PSTPIP2, PTPN12, PTPN22, PTPRO, RPS3, SEC16A, SFPQ, SHC1, SLC9A2, SOS1, SPTB, SPTBN1, SPTBN2,
SRC, TRIM21, TUBA4A, TUBB4B, TWF1, UBASH3B, UBC, USP9X, USP9Y, VASP, YWHAQ

Set: SPTA1
spectrin, alpha, erythrocytic 1. Spectrin is an actin crosslinking and molecular scaffold protein that links the plasma membrane to the actin cytoskeleton, and functions in the determination of cell shape, arrangement of transmembrane proteins, and organization of organelles. It is a tetramer made up of alpha-beta dimers linked in a head-to-head arrangement. This gene is one member of a family of alpha-spectrin genes. The encoded protein is primarily composed of 22 spectrin repeats which are involved in dimer formation. It forms weaker tetramer interactions than non-erythrocytic alpha spectrin, which may increase the plasma membrane elasticity and deformability of red blood cells. Mutations in this gene result in a variety of hereditary red blood cell disorders, including elliptocytosis type 2, pyropoikilocytosis, and spherocytic hemolytic anemia. [provided by RefSeq, Jul 2008] (NCBI Entrez Gene Database, 6708)
Link: http://www.ncbi.nlm.nih.gov/gene/6708
